Human papillomavirus type 86 putative transforming protein E6 (gene: E6)
Homo sapiens, Enrichr library Virus-Host PPI P-HIPSTer 2020

Set type: human proteins that interact, or are predicted to interact, with a virus or viral protein
Resource: http://phipster.org/

Genes (12):
- SRC (SRC proto-oncogene, non-receptor tyrosine kinase)
- ARHGEF4 (Rho guanine nucleotide exchange factor 4)
- ESR1 (estrogen receptor 1)
- YWHAB (tyrosine 3-monooxygenase/tryptophan 5-monooxygenase activation protein beta)
- GRB2 (growth factor receptor bound protein 2)
- SFN (stratifin)
- YWHAG (tyrosine 3-monooxygenase/tryptophan 5-monooxygenase activation protein gamma)
- YWHAE (tyrosine 3-monooxygenase/tryptophan 5-monooxygenase activation protein epsilon)
- YWHAQ (tyrosine 3-monooxygenase/tryptophan 5-monooxygenase activation protein theta)
- BAG3 (BAG cochaperone 3)
- YWHAZ (tyrosine 3-monooxygenase/tryptophan 5-monooxygenase activation protein zeta)
- YWHAH (tyrosine 3-monooxygenase/tryptophan 5-monooxygenase activation protein eta)
